GO term: cyclic pyranopterin monophosphate synthase activity
Species: Gallus gallus
Database: Gene Ontology annotations
Description: Catalysis of the reaction: (8S)-3',8-cyclo-7,8-dihydroguanosine 5'-triphosphate = cyclic pyranopterin phosphate + diphosphate.
Identifier: GO:0061799
Parent terms: is a phosphorus-oxygen lyase activity
Aspect: molecular function
Evidence codes: IBA biological aspect of ancestor; IEA electronic annotation

Genes annotated directly (1):
- MOCS1 (molybdenum cofactor synthesis 1): enables, IEA; IBA
